proteasomal protein catabolic process
Xenopus tropicalis, Gene Ontology annotations

The chemical reactions and pathways resulting in the breakdown of a protein or peptide by hydrolysis of its peptide bonds that is mediated by the proteasome.

Identifier: GO:0010498
Synonyms: proteasome-mediated protein catabolic process; proteasome-mediated protein catabolism
Parent terms: is a protein catabolic process
Child terms with annotated genes: proteasomal ubiquitin-independent protein catabolic process (1); ERAD pathway (57); proteasome-mediated ubiquitin-dependent protein catabolic process (204)
Aspect: biological process
Evidence codes: IBA biological aspect of ancestor; IEA electronic annotation; ISS sequence or structural similarity

Genes annotated directly (3):
- ate1 (arginyltransferase 1): involved in, IBA
- ddi2 (DNA damage inducible 1 homolog 2): acts upstream of or within, ISS
- vcp (valosin containing protein): acts upstream of or within, ISS

Genes annotated directly: acts upstream of or within, IEA (5):
- psmb5 (proteasome subunit beta 5)
- psmb2 (proteasome subunit beta 2)
- derl2 (derlin 2)
- derl1 (derlin 1)
- faf2 (Fas associated factor family member 2)

Further genes annotated to more specific terms (245):
afg2b agap3 anapc1 anapc10 anapc11 anapc13 anapc15 anapc16 anapc4 anapc5 ankrd29 ankzf1 appbp2 armc8 asb1 atxn3 aup1 bag6 bfar btrc calr calr3 canx ccnf cdc16
cdc20 cdc20b cdc23 cdc26 cdc27 clgn cop1 crbn cul1 cul2 cul3 cul4a cul4b cul5 dcaf11 dcaf12 ddb1 dnajb9 dnajc10 dtl ecpas edem1 edem2 edem3 enc1
enc1.2 ercc8 erlec1 faf1 fbxl15 fbxl16 fbxl18 fbxl20 fbxl5 fbxl7 fbxo2 fbxo27 fbxo31 fbxo38 fbxo4 fbxo44 fbxo45 fbxo9 fbxw4 fbxw7 fem1b fem1c foxred2 fzr1 gan
gid4 hectd1 hectd3 hsp90b1 hspa5 ipp itch kbtbd12 kbtbd2 kbtbd3 kbtbd7 kbtbd8 kctd10 kctd17 kctd2 kctd5 keap1 klhl10 klhl11 klhl13 klhl15 klhl18 klhl2 klhl21 klhl23
klhl24 klhl25 klhl26 klhl28 klhl29 klhl30 klhl32 klhl35 klhl36 klhl38 klhl4 klhl40 klhl41 klhl5 klhl6 klhl7 klhl8 LOC100489862 LOC100492437 LOC100494013 LOC100496047 LOC100496285 LOC100497319 LOC101734255 LOC105947157
LOC108644504 LOC108645757 LOC116406484 LOC116408778 LOC116408780 LOC116408934 loxl2 lrrc58 ltn1 maea man1a1 man1a2 man1b1 man1c1 marchf6 nccrp1 nemf nhlrc1 nhlrc3 nsfl1c os9 pcnp plaa psma1 psma2
psma3 psma4 psma5 psma6 psma7 psmb3 psmc1 psmc2 psmc3 psmc4 psmc5 psmc6 psmd1 psmd14 psmd2 psmd4 psmd6 psmd7 psmd8 psme4 psmf1 rad23b rbck1 rbx1 rffl
rhobtb3 rmnd5a rnf10 rnf121 rnf139 rnf145 rnf145l rnf185 rnf34 rnf4 rnf5 rnf7 sel1l selenos sh3bgrl siah1 siah2 siah3 smurf1 smurf2 spop spopl spsb1 spsb3 spsb4
stub1 syvn1 tmub1 tmub2 tnfaip1 trim13 trim2 trim3 trim59 trim71 trim72 trip12 ube2a ube2b ube2g2 ube2j1 ube2s ube2u ube2w ube3d ube4a ube4b ubr1 ubr2 ubr3
ubr4 ubxn11 ubxn2a ubxn2b ubxn4 ubxn7 ubxn8 ufd1 usp14 usp19 wfs1 wwp1 wwp2 XB5919442 yod1 zfand2a zfand2b znf574 znrf1 znrf2
